# AREB3 (AT3G56850) (part 2 of 2)

Organism: Arabidopsis thaliana
Source: AGRIS AtRegNet

DAP-seq targets, PMID 27203113, continued:
AT4G23610, AT4G23670, AT4G23740, AT4G23840, AT4G24015, AT4G24050, AT4G24100, AT4G24110, AT4G24231, AT4G24480, AT4G24790, AT4G25260, AT4G25580, AT4G25620, AT4G25670, AT4G25672, AT4G25690, AT4G25870, AT4G26005, AT4G26120, AT4G26380, AT4G26385, AT4G26450, AT4G26630, AT4G26770,
AT4G26810, AT4G26820, AT4G26910, AT4G27270, AT4G27530, AT4G27657, AT4G27840, AT4G27980, AT4G28260, AT4G29000, AT4G29070, AT4G29103, AT4G29200, AT4G29390, AT4G29400, AT4G29610, AT4G29780, AT4G29905, AT4G29930, AT4G29950, AT4G29960, AT4G29980, AT4G30060, AT4G30150, AT4G30250,
AT4G30320, AT4G30350, AT4G30470, AT4G30490, AT4G30500, AT4G30620, AT4G30780, AT4G30830, AT4G31115, AT4G31310, AT4G31330, AT4G31340, AT4G31351, AT4G31510, AT4G31960, AT4G32020, AT4G32030, AT4G32090, AT4G32100, AT4G32105, AT4G32295, AT4G32330, AT4G32440, AT4G32480, AT4G32760,
AT4G32860, AT4G33040, AT4G33080, AT4G33420, AT4G33467, AT4G33540, AT4G33550, AT4G33660, AT4G33820, AT4G33840, AT4G33905, AT4G33980, AT4G34220, AT4G34290, AT4G34320, AT4G34480, AT4G34500, AT4G34630, AT4G34920, AT4G34930, AT4G35070, AT4G35130, AT4G35170, AT4G35690, AT4G35720,
AT4G35820, AT4G35850, AT4G35870, AT4G36080, AT4G36600, AT4G36610, AT4G36700, AT4G36750, AT4G36770, AT4G36820, AT4G36850, AT4G36860, AT4G36925, AT4G36960, AT4G36980, AT4G36988, AT4G37175, AT4G37220, AT4G37240, AT4G37250, AT4G37380, AT4G37420, AT4G37480, AT4G37690, AT4G37700,
AT4G37895, AT4G38060, AT4G38401, AT4G38495, AT4G38670, AT4G38700, AT4G38760, AT4G38810, AT4G38900, AT4G38932, AT4G38950, AT4G39050, AT4G39140, AT4G39700, AT4G39720, AT4G39790, AT4G39838, AT4G39952, AT4G39986, AT4G40011, AT4G40070, AT5G01050, AT5G01075, AT5G01200, AT5G01210,
AT5G01250, AT5G01260, AT5G01350, AT5G01380, AT5G01480, AT5G01660, AT5G01740, AT5G01750, AT5G01850, AT5G01881, AT5G02090, AT5G02160, AT5G02170, AT5G02430, AT5G02460, AT5G02550, AT5G02570, AT5G02580, AT5G02660, AT5G02811, AT5G02910, AT5G02950, AT5G02970, AT5G03140, AT5G03220,
AT5G03285, AT5G03490, AT5G03495, AT5G03660, AT5G03890, AT5G03905, AT5G04000, AT5G04010, AT5G04090, AT5G04250, AT5G04270, AT5G04310, AT5G04460, AT5G04760, AT5G04880, AT5G04920, AT5G04960, AT5G05140, AT5G05200, AT5G05220, AT5G05250, AT5G05280, AT5G05282, AT5G05330, AT5G05435,
AT5G05530, AT5G05570, AT5G05600, AT5G05840, AT5G05965, AT5G06220, AT5G06540, AT5G06980, AT5G06990, AT5G07030, AT5G07040, AT5G07090, AT5G07640, AT5G08139, AT5G08230, AT5G08240, AT5G08430, AT5G08570, AT5G09370, AT5G09445, AT5G09760, AT5G09960, AT5G10070, AT5G10190, AT5G10340,
AT5G10740, AT5G10980, AT5G10990, AT5G11070, AT5G11090, AT5G11460, AT5G11550, AT5G11560, AT5G11650, AT5G11700, AT5G11730, AT5G11930, AT5G11990, AT5G12043, AT5G12270, AT5G12930, AT5G12940, AT5G13090, AT5G13100, AT5G13140, AT5G13260, AT5G14370, AT5G14500, AT5G14730, AT5G14890,
AT5G15000, AT5G15120, AT5G15175, AT5G15190, AT5G15500, AT5G15510, AT5G15570, AT5G15910, AT5G15950, AT5G16030, AT5G16090, AT5G16110, AT5G16120, AT5G16200, AT5G16210, AT5G16340, AT5G16460, AT5G16810, AT5G16990, AT5G17040, AT5G17165, AT5G17233, AT5G17262, AT5G17350, AT5G17460,
AT5G17670, AT5G17740, AT5G17750, AT5G17980, AT5G18310, AT5G18320, AT5G18340, AT5G18350, AT5G18390, AT5G18407, AT5G18450, AT5G18460, AT5G18470, AT5G18610, AT5G18850, AT5G18920, AT5G19270, AT5G19390, AT5G19940, AT5G19970, AT5G20190, AT5G20600, AT5G20700, AT5G20740, AT5G21105,
AT5G21940, AT5G21960, AT5G22070, AT5G22090, AT5G22160, AT5G22180, AT5G22400, AT5G22450, AT5G22470, AT5G22580, AT5G22730, AT5G22788, AT5G22792, AT5G22820, AT5G22920, AT5G23170, AT5G23250, AT5G23280, AT5G23330, AT5G23470, AT5G23650, AT5G23680, AT5G23850, AT5G23870, AT5G23890,
AT5G23930, AT5G24060, AT5G24100, AT5G24130, AT5G24210, AT5G24220, AT5G24370, AT5G24580, AT5G24810, AT5G24880, AT5G24940, AT5G24970, AT5G25100, AT5G25240, AT5G25265, AT5G25280, AT5G25490, AT5G25550, AT5G25840, AT5G26010, AT5G26600, AT5G27010, AT5G27238, AT5G27280, AT5G27460,
AT5G27690, AT5G27730, AT5G27760, AT5G27800, AT5G27870, AT5G27944, AT5G28060, AT5G28160, AT5G28200, AT5G28262, AT5G28280, AT5G28463, AT5G28520, AT5G28667, AT5G28920, AT5G29560, AT5G31821, AT5G32470, AT5G33390, AT5G35450, AT5G35460, AT5G35760, AT5G36100, AT5G36210, AT5G36293,
AT5G36960, AT5G37130, AT5G37160, AT5G37250, AT5G37351, AT5G37381, AT5G37490, AT5G37540, AT5G37550, AT5G37620, AT5G37670, AT5G37710, AT5G37870, AT5G37910, AT5G37950, AT5G38200, AT5G38460, AT5G38790, AT5G39030, AT5G39090, AT5G39240, AT5G39350, AT5G39520, AT5G39530, AT5G39535,
AT5G39570, AT5G40340, AT5G40470, AT5G40490, AT5G40670, AT5G40790, AT5G40800, AT5G40855, AT5G40860, AT5G41060, AT5G41100, AT5G41120, AT5G41170, AT5G41400, AT5G41460, AT5G41710, AT5G41890, AT5G41900, AT5G42050, AT5G42092, AT5G42440, AT5G42570, AT5G42610, AT5G42677, AT5G42825,
AT5G43000, AT5G43100, AT5G43400, AT5G43540, AT5G43770, AT5G43830, AT5G43870, AT5G44060, AT5G44255, AT5G44310, AT5G44860, AT5G45280, AT5G45350, AT5G45428, AT5G45440, AT5G45480, AT5G45580, AT5G45630, AT5G45660, AT5G45690, AT5G45745, AT5G45790, AT5G45840, AT5G46390, AT5G46610,
AT5G46870, AT5G46871, AT5G46874, AT5G46890, AT5G46910, AT5G47020, AT5G47050, AT5G47160, AT5G47180, AT5G47225, AT5G47380, AT5G47400, AT5G47420, AT5G47530, AT5G47550, AT5G47590, AT5G47660, AT5G47920, AT5G48270, AT5G48430, AT5G48500, AT5G48560, AT5G48570, AT5G48610, AT5G48655,
AT5G49152, AT5G49320, AT5G49370, AT5G49560, AT5G49680, AT5G49700, AT5G49710, AT5G49950, AT5G50140, AT5G50150, AT5G50220, AT5G50360, AT5G50460, AT5G50860, AT5G51110, AT5G51150, AT5G51250, AT5G51270, AT5G51390, AT5G51560, AT5G51900, AT5G51930, AT5G52390, AT5G52410, AT5G52420,
AT5G52430, AT5G52495, AT5G52660, AT5G52760, AT5G52890, AT5G52960, AT5G52980, AT5G53010, AT5G53050, AT5G53135, AT5G53260, AT5G53270, AT5G53410, AT5G53490, AT5G53570, AT5G53588, AT5G53590, AT5G54300, AT5G54460, AT5G54530, AT5G54540, AT5G54760, AT5G55040, AT5G55070, AT5G55135,
AT5G55180, AT5G55560, AT5G55580, AT5G55640, AT5G55670, AT5G55893, AT5G55950, AT5G55970, AT5G56040, AT5G56100, AT5G56120, AT5G56190, AT5G56310, AT5G56530, AT5G56590, AT5G56880, AT5G57070, AT5G57100, AT5G57181, AT5G57230, AT5G57345, AT5G57391, AT5G57610, AT5G57700, AT5G57750,
AT5G57785, AT5G57790, AT5G58090, AT5G58160, AT5G58400, AT5G58575, AT5G58620, AT5G58800, AT5G58900, AT5G59080, AT5G59210, AT5G59230, AT5G59330, AT5G59740, AT5G59760, AT5G59960, AT5G59990, AT5G60170, AT5G60190, AT5G60680, AT5G61100, AT5G61190, AT5G61510, AT5G61530, AT5G61820,
AT5G61970, AT5G61990, AT5G61997, AT5G62420, AT5G62710, AT5G62770, AT5G62890, AT5G63085, AT5G63130, AT5G63168, AT5G63190, AT5G63270, AT5G63350, AT5G63380, AT5G63520, AT5G63640, AT5G63700, AT5G64170, AT5G64180, AT5G64220, AT5G64250, AT5G64320, AT5G64430, AT5G64572, AT5G64710,
AT5G64735, AT5G64780, AT5G64910, AT5G64970, AT5G64980, AT5G65100, AT5G65130, AT5G65166, AT5G65170, AT5G65205, AT5G65250, AT5G65260, AT5G65300, AT5G65320, AT5G65370, AT5G65440, AT5G65500, AT5G65590, AT5G65600, AT5G65900, AT5G66050, AT5G66052, AT5G66053, AT5G66120, AT5G66330,
AT5G66480, AT5G66580, AT5G66590, AT5G66650, AT5G66660, AT5G66800, AT5G66810, AT5G66940, AT5G67020, AT5G67140, AT5G67290, AT5G67410, AT5G67411, AT5G67430, AT5G67455, AT5G67460, ATAF1, ATATH8, ATB' BETA, ATCSA-1, ATCSLA09, ATCTH, ATERDJ3A, ATERDJ3B, ATG12A,
ATG18B, ATG8E, ATG8G, ATGSTF13, ATH13, ATL2, ATL3, ATL43, ATL5, ATL6, ATL63, ATL8, ATL9, AtLEA4-1, ATLIG4, ATLP-1, ATMAP65-6, AtMT4b, ATP-PRT2, ATPC1, ATPP2-B3, AtRZ-1b, ATS3, AtS40-3, ATSDI1,
ATSPO11-1, ATTPPA, AUF1, AUG2, AUG6, AUR2, AVA-P1, AVA-P4, AXR3, AXS2, AZG2, BAG1, BAG2, BAG3, BAK1, BAM1, BAM2, BAM4, BARD1, BAS1, BASL, BBD1, BBX10, BBX14, BBX15,
BBX27, BBX28, BBX29, BBX31, BBX32, BBX9, BCE2, BEH2, BEH3, BEN1, BES1, BETA-OHASE 2, BETA-TIP, BGAL12, BGAL4, BGLU17, BGLU27, BGLU43, BGLU44, bHLH071, bHLH093, BHLH32, BIM1, BIM2, BIP3,
BKI1, BLH2, BLOS2, BME3, BMY3, BNQ2, BOA, BOR5, BPEp, BPM6, BRCA2(IV), BRCA2B, BRG2, BRG3, BRI1, BRIZ1, BRU6, BRX-LIKE3, BRXL4, BS1, BT1, BT2, BTI1, BTI3, BTS,
BUB3.1, BUD2, BUG22, BXL2, bZIP, bZIP16, BZIP27, bZIP44, bZIP5, bZIP6, BZIP60, BZO2H3, c-NAD-MDH1, CA2, CAB1, CAB2, CAC1, CAD9, CAF1a, CALS1, CALS5, CAM2, CAM3, CAM8, CAMBP25,
CAO, CAP1, CaS, CAT2, CAT6, CAX3, CAX7, CBF1, CBF2, CBF4, CBSX4, CCA1, CCB3, CCD7, CCR1, CCR2, CDF1, CDF2, CDF3, CDG1, CDPK6, CDT1A, CDT1B, CEJ1, CER1,
CESA1, CESA10, CGLD27, CH1, CHAT, ChiC, CHR17, CHR4, CHX15, CHX17, CHX24, CHY1, CIA2, cICDH, CID12, CID6, CID9, CIL, CIPK1, CIPK12, CIPK15, CIPK16, CIPK19, CIPK20, CIPK22,
ckl4, CKX2, CKX3, CKX4, CKX5, CKX7, CLC-B, CLE16, CLE43, CLE5, CLPB3, CLS, CMPG1, CNGC3, CNGC4, CNGC7, CNI1, CNX1, CNX3, CO, COBL11, COL1, COL4, COL5, COR15A,
COR27, COR314-TM2, COR413-PM1, COR413-PM2, COR47, CP1, CP12-1, CPA, CPI1, Cpn60beta3, CPSRP54, CPT, cPT6, CPUORF47, CRA1, CRCK2, CRD1, CRF1, CRF10, CRF2, CRF3, CRF4, CRF6, CRK14, CRK3,
CRL, CRR21, CRR3, CRSH, CRT1a, CRT1b, CRU2, CRU3, CRY3, CS26, CSD1, CSLA02, CSLD5, CSP3, CSR1, CSY3, CTR1, CUC3, CW9, CXE17, CXE18, CYC1BAT, CYCB2;3, CYCD3;1, CYCP2;1,
cycp3;1, CYCP3;2, CYCP4;1, CYP702A8, CYP707A3, CYP710A1, CYP710A4, CYP715A1, CYP71B34, CYP71B4, CYP77B1, CYP78A7, CYP78A8, CYP78A9, CYP79C1, CYP81D4, CYP81D8, CYP81F3, CYP86A1, CYP86A2, CYP86A4, CYP86A7, CYP86A8, CYP86C2, CYP89A2,
CYP94B1, CYP94B3, CYP94C1, CYP97B3, CYSA, CYTC-2, CZF1, DAA1, DAD1, DAL1, DAN1, DAU2, DAW1, DAYSLEEPER, DDF1, ddf2, DDL, DEAR2, DEG4, DEG7, DELTA-VPE, DER1, DET2, DFL1, DFR,
DGAT3, DGD1, DGK1, DHAR3, DHDPS2, DIC2, DIC3, DIN10, DIN4, DIS2, DJ1A, DJ1B, DMC1, DML2, DMR6, DOF1, DOF2.4, DOF4.7, DOG1, DOX1, DPA4, DPE2, DREB1A, DREB2A, DREB2B,
DREB2C, DRP4B, DSEL, DTA2, DUF6, DUO1, DWA3, DWF5, E1 ALPHA, E13L3, EBS5, EC1.5, ECA4, ECH2, ECI1, ECIP1, ECP63, ECT8, EDA12, EDA2, EDA31, EDA8, EDL3, EDR2, EFS,
EIF3G1, EIF4A-2, EIF4G, EIN2, EIR1, ELF4-L1, ELF7, ELF9, ELO3, EMB1135, emb1967, EMB1968, EMB2421, EMB269, emb2734, EMB2766, EMB3126, EMB3131, EMB3147, EMB975, EMF1, ENDO5, ENODL1, ENODL11, ENODL17,
ENP, EPC1, EPR1, ERCC1, ERD10, ERD14, ERD2, ERD5, ERD9, ERF10, ERF11, ERF12, ERF15, ERF2, ERF3, ERF38, ERF4, ERF5, ERF53, ERF6, ERF8, ERL1, ERMO2, ERS, ERS2,
ESK1, ESR1, ETC1, ETC2, ETFQO, ETG1, ETP1, EX1, EXGT-A3, EXL2, EXL4, EXLA1, EXO, EXO70H3, EXP3, EXPA14, EXPA16, EXPA2, EXPA4, EXPB3, F8H, FAF4, FAO3, FAP1, FAR8,
FBA1, FBH3, FBP, FBS1, FBS3, FBW2, FD, FD1, FDH, FED A, FER2, FER3, FER4, FHY1, FIB, FIM1, FKF1, FLA2, FLC, FLR1, FMO, FMO GS-OX1, FMO GS-OX2, FMO GS-OX3, FMO GS-OX4,
FP3, FRA8, FRO2, FRO3, FRS10, ftsh3, ftsh7, FUS9, FUT3, FUT4, FZL, G18E, G2484-1, G3Pp4, GA20OX1, GA2OX4, GA3OX2, GAE1, GALS2, GAMMA CA3, GAMMA CAL1, GAMMA CAL2, GAMMA-VPE, GAPCP-1, GAPCP-2,
GATA1, GATA13, GATA2, GATA4, GATA5, GATA9, GATL2, GATL3, GATL6, GAUT4, GB1, GBF1, GBF2, GBF3, GBSS1, GCL1, GCN2, GDPD2, GDPD4, GDU3, GEA6, GGP1, GGPS4, GH3.1, GH3.3,
GH9A1, GH9A3, GH9B1, GH9B16, GH9C2, GI, GIK, GLIP2, GLIP4, GLK2, GLN1;5, GLR2.4, GLT1, GLX1, GLYI4, GLYI7, GolS1, GolS10, GolS2, GolS3, GPAT5, GPRI1, GPT, GPX5, GPX6,
GPX8, GR-RBP1, GR1, GRF3, GRP2, GRP23, GRP2B, GRXS13, GSL1, GSTF3, GSTL3, GSTU19, GSTU9, GT18, GT2, GTE7, GTE8, GTL1, GUN5, GUT1, H2AXA, HA11, HA2, HA3, HA5,
HAB1, HAB2, HAE, HAI1, HAI2, HAM2, HAM3, HAT14, HAT2, HAT22, HB-7, HB16, HB17, HB18, HB21, HB22, HB24, HB25, HB28, HB4, HB40, HB53, HB6, HCA2, HCEF1,
HCF107, HCF109, HCF136, HCF244, HDG8, HDG9, HEC3, HEME1, HEME2, HEXO1, HGO, HHP2, HHP3, HIPP21, HIPP22, HIR2, HIRA, HIS1-3, HIT3, HK5, HKT1, HLS1, HMGB2, HMGB3, HMGB4,
HMGB6, HMT3, HOG1, HON4, HON5, HPR, HRD, Hrd1B, HSA32, HSF4, HSFA6B, HSFB3, HSFC1, HSP1, HTA12, HTA13, HTA7, HTB11, HTB9, HUB2, HVA22B, HVA22K, HWI1, HXK1, HXK3,
HY2, IAA14, IAA18, IAA20, IAA30, IAA7, IAMT1, IBH1, IBM1, IBR5, ICK1, ICME-LIKE2, ICS2, IDD1, IDD11, IDD2, IDH-IV, IDL2, IDL3, IKU1, ILL3, ILL6, ILP1, ILR2, IM,
INT1, iPGAM2, IPT1, IPT3, IPT5, iqd15, IQD18, IQD22, iqd32, IQD5, IRX14, IRX15, IRX9-L, ISU1, IWS1, J2, JAC1, JAR1, JMJ18, KAB1, KAI2, KAT2, KCS1, KCS10, KCS2,
KCS6, KEA5, KEG, KICP-02, KIN10, KIN2, KINESIN-12B, KING1, KLCR2, KMS2, KNAT4, KP1, KT2/3, KUP5, LAC1, LAC7, LAC8, LACS8, LAS, LATE, LBD1, LBD16, LBD18, LBD31, LBD37,
LBD4, LBD40, LBD41, LBD42, LCBK2, LCR16, LCR19, LCR32, LCR49, LCR5, LCV2, LDA, LEA14, LEA3, LEA7, LEJ2, LFY, LHB1B1, LHCA1, LHCA2, LHCA3, LHCA4, Lhca5, Lhca6, LHCB2.2,
LHCB2.3, LHCB4.1, LHCB4.3, LHCB6, LHY, LIG6, LIS, LOB, LOG7, LOH2, LON2, LOX3, LP1, LPA3, LPPepsilon1, LPPgamma, LPR1, LPR2, LRL1, LRL2, LRP1, LSF1, LSH1, LSH3, LSH6,
LSH9, LSM3A, LTP3, LTP4, LUP1, LUP2, LURP1, LYK4, M10, MAD1, MAF3, MAKR1, MAKR6, MAN7, MAP18, MAPKKK13, MAPKKK14, MAPKKK15, MAPKKK16, MAPKKK17, MAPKKK18, MAPKKK5, MAX2, MBD4, MBD7,
MC4, MCCA, MCM10, MDAR1, MEE16, MEE31, MEE62, MEE67, MENG, MES8, MGH3, MGL, MIOX1, MIPS1, MIPS2, MIPS3, MIR156c, MIR159a, MIR164c, MIR165a, MIR167c, MIR168a, MIR169g, MIR172b, MIR319b,
MIR405a, MIR406, MIR408, MIR777, MIR825, MIR842, MIR868, MIZ1, MKK10, MKK6, ML4, MMP, MP, MPC, MPK15, MPK20, MPK5, MPK7, MRH1, MRH6, MRL1, MRL7-L, MRN1, MRPL11, MS5,
MSD1, MSH4, MSL2, MSL5, MSRB1, MT2B, MTACP-1, MTHSC70-2, MTM1, MTP11, MUG4, MUR3, MYB10, MYB102, MYB105, MYB107, MYB108, MYB109, MYB11, MYB112, MYB116, MYB117, MYB122, MYB2, MYB3,
MYB305, MYB33, MYB43, MYB46, MYB47, MYB58, MYB7, MYB70, MYB73, MYB74, MYB77, MYB79, MYB85, MYB94, MYB99, MYBC1, MYBR1, NAC007, NAC019, NAC032, NAC046, NAC047, NAC048, NAC053, NAC057,
NAC062, NAC066, NAC067, NAC069, NAC076, NAC080, NAC089, NAC102, NAC2, NAC3, NAD-ME2, NADP-ME1, NAM, NAMT1, NAP, NAPRT2, NBS1, NCED2, NCED3, NCED6, NCED9, NCRK, NDA1, NDB2, NDB3,
NdhL, NdhO, NEF1, NEK6, NERD, NET3A, NF-YA1, NF-YA3, NF-YA8, NF-YB13, NF-YB3, NF-YB5, NF-YB8, NF-YC11, NF-YC2, NF-YC9, NFC5, NFS1, NFU1, NG1, NGA1, NGA2, NGA3, NHD1, NHX3,
NIA1, NIG1, NIMIN-2, NIT1, NMD3, NMT2, NodGS, NOL, NPR1, NPR3, NPX1, NPY3, NRAMP3, NRPB6A, NRPE7, NRS/ER, NRT2.2, NRT2.3, NRT2.6, NRT2:1, NS1, NSP2, NST1, NTF2A, NTL8,
NTM1, NTMC2T2.1, NTMC2T5.1, NTT1, NUDT18, NUDT8, NUDX25, NYC1, NYE1, OBE1, OBP1, OBP3, OBP4, OCT2, OCT5, OCT6, OFP10, OFP12, OFP16, OFP18, OFP6, OHP, OLEO1, OPT3, ORA59,
ORG1, ORP1C, ORP4A, ORP4C, OSB3, OTLD1, OTP81, OXP1, OXS2, p24beta2, P4H2, P4H5, P58IPK, P5CS1, PABN1, PAD4, PAL4, PAO3, PAO5, PAP14, PAP16, PAP18, PAR1, PARC6, PARVUS,
PBP1, PBS2, PCK1, PCL1, PD1, PDC2, PDH-E1 BETA, PDIL1-1, PDIL1-3, PDIL2-2, PDLP4, PDS1, PDV1, PDX1.2, PEI1, PEL1, PEN2, PEN3, PEPC1, PER1, PERK10, PERK14, PETE1, PEX11D, PEX12,
PEX19-2, PEX22, PFA-DSP1, PFA-DSP3, PFK2, PG2, PGP1, PGR5-LIKE A, PGSIP5, PGSIP8, PHB5, PHI-1, PHO2, PHOT1, Phox2, Phox3, PHR1, PHS1, PHS2, PHT1;5, PHT1;8, PHT1;9, PHYLLO, PI, PI4K GAMMA 4,
PI4K GAMMA 7, PID, PID2, PIF3, PIF4, PIF7, PIL6, PIMT2, PIN1, PIN3, PIN4, PIP, PIP1;4, PIP2A, PIP3, PIP5K2, PIP5K3, PIPK10, PIRL4, PIRL6, PIRL8, PIRL9, PKDM7D, PLA-I{beta]2, PLA-I{gamma}1,
PLC4, PLDP1, PLL2, PLL3, PLL4, PLP3b, PLP6, PLP9, PLPB, PMAT1, PME3, PME61, PMEPCRF, PMSR4, PMT5, PNC2, PnsL2, POD1, POK1, POP2, POR C, PP2-A13, PP2-A15, PP2-B15, PP2A,
PP2CG1, PPa1, PPa2, PPCK1, PPCK2, PPD1, pPLAIIIbeta, PQL3, PRA1.A3, PRA8, PRF5, PRIN2, PRK, PRN, PRP40A, PRP40B, PRR1, PRR3, PRR5, PRR9, PRS2, PRXR1, PSAE-1, PSAF, PSAH-1,
PSAH2, PSAN, PSAO, PSB27, PSB28, PSB29, PSBO1, PSBO2, PSBP-1, PSBP-2, PSBQ-2, PSBQA, PSBR, PSBTN, PSBW, PSI-P, PSRP5, PSY1, PTAC13, PTAC16, PTB1, PTF1, PTL, PUB18, PUB19,
PUB24, PUB9, PUM20, PUM21, PUM5, PUP4, PUR7, PXY, PYE, PYL4, PYL6, PYL7, QRT2, RAB18, RAB1A, RAB1C, RAB28, RABA4a, RABG1, RACK1C_AT, RAD23C, RAD4, RALF23, RAP2.4, RAP2.6,
RAV1, RBCS1A, RBCS3B, RBL14, RCAR1, RCD1, RD20, RD21A, RD22, RD26, RD28, RDM1, REN1, RFC3, RGA1, RGE1, RGF6, RGL1, RGP2, RH20, RHA1B, RHA3A, RHA3B, RHC1A, RHD1,
RHL41, RHS14, RHS16, RIBA2, RKF3, RKL1, RKP, RLK, RLK4, RLP1, RLP16, RLP20, RLP26, RLP29, RLP38, RLP56, RMA1, RMA2, ROC3, ROH1, ROPGEF1, ROPGEF6, RPA70C, RPAC43, RPL23AA,
RPL27, RPN10, RPS15, RPS2, RSH3, RSL1, RSZ21, RTFL16, RTFL17, RTFL6, RTFL8, RTNLB13, RUG2, RUP1, RUS4, RVE1, RVE2, RXW8, S6K2, SAC8, SAC9, SAG20, SAG29, SAH7, SAMTL,
SAP, SAR1B, SARA1A, SARD1, SAUR21, SBE2.1, SBP1, SBPASE, SBT4.13, SCL8, SCO1, scpl20, scpl39, SCPL49, SD2-5, SDE3, SDF2, SDG11, SDG14, SDG4, SDH2-1, SDH2-3, SDR2, SDR5, SEC,
SEC22, SEC3B, SEC61 BETA, SEP3, SFH12, SGR2, SGR9, SHD, SHH1, SHL1, SHOT1, SHR, SHV3, SHY2, SIEL, SIG4, SIM, SIP1, SIP2, SIP3, SIP4, SIRANBP, SK13, SK18, SK20,
SK21, SK32, SK41, SKIP1, SKIP16, SKIP2, SKIP5, SKOR, SKP2A, SKP2B, SKU5, SLK1, SLK2, smB, SMO1-2, SMT2, SNRK2-8, SNRK2.3, SOB3, SOBIR1, SOL1, SOM, SPA4, SPD1, SPHK1,
SPHK2, SPI, SPL, SPL4, SPL5, SPL7, SPPA, SPS1, SPS3F, SPT, SQE6, SQP2, SR1, SR45, SRF2, SRF4, SRG3, SRS, SRS4, SRS5, SRS7, SS1, SS3, SSP4b, ST4A,
STE1, STP2, STR18, STY1, STY17, STY8, SUC1, SUC2, SUC5, SUFE2, SULTR1;2, SULTR3;2, SULTR4;1, SUS1, SUT2, SUVH9, SVR7, SWEET12, SWEET6, SWEET8, SWI1, SYN2, SYP131, SYP23, SYP43,
SYP73, SYTD, TAF14, TAF6B, TAP46, TAPX, TAT7, TBL15, TBL22, TBL27, TBL41, TBL42, TBL9, TBP1, TBP2, TCP11, TCP4, TEM1, TET14, TET15, TET2, TET3, TET4, TET9, TGA9,
THA1, THH1, THIC, TIC, TIL, TIM10, TIM17-1, TIN1, TIR1, TK1b, TKL, TLP-3, TLP2, TMAC2, TOC1, TOC132, TOE2, TOE3, TOM2A, TOM3, TON1B, TOP3A, TOR1, TPC1, TPP,
TPPB, TPPD, TPPE, TPPF, TPPG, TPPH, TPR7, TPS11, TPS7, TPX1, TRFL1, TRFL2, TRFL3, TRFL6, TRM25, TRM33, TRM34, TRM5, TRM6, TROL, TRP1, TRX-M4, TSD2, TSPO, TTG2,
TTL3, TTL4, TUA4, Tudor1, TZP, UBC16, UBC32, UBP15, UBP22, UBQ10, UCN, UCP5, UGE1, UGE2, UGP1, UGP3, UGT71B5, UGT71C1, UGT71C2, UGT71C3, UGT73C7, UGT74D1, UGT75B2, UGT78D2, UGT78D3,
UGT84A1, UGT84A2, UMAMIT11, UMAMIT17, UMAMIT19, UMAMIT22, UMAMIT28, UMAMIT29, UMAMIT31, UMAMIT46, UMAMIT9, UNE11, UNE5, UP6, UPL4, UTR1, UVR3, UXS3, VAB1, VAG2, VAMP712, VDAC1, VHA-A2, VHP2;2, VND7,
VPS35C, VPS41, VPS54, VRN5, VTE1, VTI1B, WAG1, WAG2, WAVH1, WEB1, WES1, WIN2, WIP1, WIP2, WNK1, WNK3, WNK4, WNK6, WOX1, WOX13, WOX5, WRI4, WRKY14, WRKY17, WRKY2,
WRKY23, WRKY27, WRKY28, WRKY3, WRKY35, WRKY39, WRKY47, WRKY48, WRKY51, WRKY65, WRKY8, WUS, XBAT33, XBAT35, XIB, XIH, XIP1, XND1, XPO1B, XRCC4, XT1, XT2, XTH15, XTH2, XTH28,
XTH33, XTH6, XTH7, XTH8, XTH9, XXT3, XXT4, XXT5, XYP1, Y14, YCF37, YDA, YLMG2, YLS2, YSL5, YSL6, YUC10, YUC3, YUC5, YUC8, YUC9, ZAT, ZAT6, ZF14, ZF2,
ZF3, ZFHD1, ZFP6, ZFWD1, ZIP2, ZKT, ZW9
